Congenital myopathy (disorder)
Homo sapiens, Enrichr library DisGeNET

Set type: genes associated with a disease
Resource: https://www.disgenet.org

Genes (109):
FKBP14, HTRA2, EIF3K, SPTBN4, MYH7, MYOT, PIEZO2, TPM3, KBTBD13, B4GAT1, FLNC, RYR1, CHCHD10, ACTA1, CASQ1, HNRNPA1, GNE, TIA1, FKRP, DYSF, GBE1, SLC25A42, CHD7, LDB3, KLHL41,
CCDC78, SPEG, FAM111B, IGHMBP2, CAV3, LMNA, STIM1, DMPK, MICU1, MEGF10, SCN4A, LAMP2, GFER, ISCU, STIM2, CHKB, MAP3K20, ZMPSTE24, MYH7B, SMN2, CRYAB, KLHL40, ORAI1, TRDN, LARGE1,
NEFL, DMD, COL9A3, NEB, FHL1, ECEL1, HACD1, BAG3, SELENON, COL6A3, MATR3, TNNT1, MYF6, SMN1, VMA21, CACNA1S, MYH3, HRAS, ATP2A1, VPS33B, FKTN, TNNI2, MYL1, RBCK1, MYO18B,
MYBPC3, CNTN1, PUS1, TNNT3, MTM1, PNPLA2, STAC3, YARS2, MYBPC1, EPG5, ITGA7, LGI4, COL6A1, CPT2, TPM2, MYH2, DNM2, MYPN, LAMA2, DES, COL6A2, MYH14, SLC25A4, MYH8, VCP,
BIN1, MYMK, DNAJB6, CFL2, MTMR14, LMOD3, TTN, DTNA, COL12A1
